Organism: Homo sapiens
Source: miEAA, miRWalk GO mature

microRNAs (15):
hsa-let-7b-5p, hsa-miR-335-5p, hsa-miR-375-3p, hsa-miR-425-5p, hsa-miR-124-3p, hsa-miR-320a-3p, hsa-miR-186-5p, hsa-miR-130b-5p, hsa-miR-26b-5p, hsa-miR-197-3p, hsa-miR-19a-3p, hsa-miR-423-3p, hsa-miR-17-5p, hsa-miR-10a-5p, hsa-miR-30c-5p

microRNA set: GO0006208 pyrimidine base catabolic process
